male germ-line sex determination
Rattus norvegicus, Gene Ontology annotations

The determination of sex and sexual phenotype in a male organism's germ line.

Identifier: GO:0019100
Parent terms: is a primary sex determination, germ-line; is a germ-line sex determination; is a male sex determination
Aspect: biological process
Evidence codes: ISO sequence orthology; ISS sequence or structural similarity

Genes annotated directly (2):
- Sox9 (SRY-box transcription factor 9): acts upstream of or within, ISO | involved in, ISS
- Map3k4 (mitogen activated protein kinase kinase kinase 4): acts upstream of or within, ISO
